Organism: Rattus norvegicus
Source: Alliance of Genome Resources disease annotations
Evidence codes: IEA electronic annotation

Associated genes (1):
- Atp1a3 (ATPase Na+/K+ transporting subunit alpha 3): implicated via orthology, IEA based on ATP1A3 (Hsa)

Disease: developmental and epileptic encephalopathy 99
A developmental and epileptic encephalopathy characterized by onset of seizures in early childhood that has material basis in heterozygous mutation in the ATP1A3 gene on chromosome 19q13.
Identifier: DOID:0070385
Synonyms: DEE99; early infantile epileptic encephalopathy 99
Parent terms: is a autosomal dominant disease; is a developmental and epileptic encephalopathy
